# endothelial cell-cell adhesion

Organism: Danio rerio
Source: Gene Ontology annotations
Aspect: biological process
Evidence codes: IMP mutant phenotype

The attachment of an endothelial cell to another endothelial cell via adhesion molecules.

Genes annotated directly (2):
- tie1 (tyrosine kinase with immunoglobulin-like and EGF-like domains 1): acts upstream of or within, IMP PMID:19880500
- adgrl2a (adhesion G protein-coupled receptor L2a): acts upstream of or within, IMP PMID:34581723

Identifier: GO:0071603
Parent terms: is a epithelial cell-cell adhesion
